porphyrin-containing compound biosynthetic process
Candida dubliniensis CD36, Gene Ontology annotations

The chemical reactions and pathways resulting in the formation of any member of a large group of derivatives or analogs of porphyrin. Porphyrin consists of a ring of four pyrrole nuclei linked each to the next at their alpha positions through a methine group.

Identifier: GO:0006779
Parent terms: is a porphyrin-containing compound metabolic process; is a tetrapyrrole biosynthetic process
Child terms with annotated genes: uroporphyrinogen III biosynthetic process (1); heme biosynthetic process (2)
Aspect: biological process
Evidence codes: IEA electronic annotation

Genes annotated directly (3):
- CD36_24510 (uroporphyrinogen decarboxylase): acts upstream of or within, IEA
- HEM13 (coproporphyrinogen oxidase): acts upstream of or within, IEA
- HEM14 (oxygen-dependent protoporphyrinogen oxidase): acts upstream of or within, IEA

Further genes annotated to more specific terms (3):
- CD36_17440 (putative SUMT)
- CD36_51890 (protoheme IX farnesyltransferase)
- HEM4 (uroporphyrinogen-III synthase)
